Gene set: Calcinosis
Species: Homo sapiens
Database: Harmonizome dataset DISEASES Text-mining Gene-Disease Association Evidence Scores 2025
Description: A calcium metabolism disease that is the result of the formation of calcium deposits in any soft tissue. (Human Disease Ontology, DOID_182)
Set type: disease
Association: gene-disease associations from automated text-mining of biomedical literature
Measurement: association by text-mining

Genes (344):
GALNT3, FGF23, PTH, MORC3, MGP, KL, EXOSC10, AHSG, TRIM33, ENPP1, SLC34A3, SAMD9, IFIH1, PHEX, SNRNP70, CENPB, CHSY3, SPP1, ABCC6, DMP1, TRIM21, SLC20A2, ALPL, BGLAP, ANKH,
SLC34A1, CRP, RUNX2, TRIM24, ALB, CKM, CKMT2, CKB, CKMT1B, MEPE, TNFRSF11B, CENPA, CYP27B1, GALNT12, CASR, EXOSC9, BMP2, CENPS, FBL, FGF7, CYP24A1, FAM20C, PIK3C2A, TNF, CENPC,
GGCX, SOST, UCMA, IBSP, FGF4, COL6A1, FGFR1, FGF16, FGF20, FGF3, FGF6, FGF9, FGF17, FGF8, FGF22, NT5C1A, FGF5, TGFB1, IL6, FGF10, FGF18, SAMD9L, INS, TNFSF11, FURIN,
UBTF, GALNT11, IL1B, MSX2, ELN, EPO, BMP4, TARS3, SAE1, TRPV5, HARS1, HMGCR, C1GALT1C1, DKK1, FGFR4, CCDC91, IGF1, ACE, PHOSPHO1, ARSJ, EMP1, SLC34A2, TARS2, SPARC, TARS1,
SP7, ACVR1, SLC29A1, HLA-DRB1, MYORG, HARS2, GNAS, EDN1, ATP12A, HLA-DQA1, ATP4A, RO60, FRG2C, GALNT4, GPT, SLC20A1, GALNT1, IL1A, NT5E, FGFR3, SSB, GALNT2, PTHLH, SYCP3, CHD3,
COL11A2, REN, AGXT, IFNA1, PDE5A, ERBB2, AARS2, FGF19, F2, VKORC1, GALNT8, PLAT, FN1, GC, ACP5, CTNNB1, VWF, IFNG, RUVBL1, LEP, PRTN3, GDF2, KLB, FGF2, SPC25,
MX1, TOP1, CD4, EDNRA, BMP7, CLCN5, NPPB, SFRP4, AARS1, DSPP, FGF13, CHD4, FGFR2, GALNT16, TOP1MT, FGF21, PTH1R, CENPT, F3, CTH, PPP2R2D, IL10, PLEKHM3, LRP5, ICAM1,
TST, POLR3A, POMC, AGT, SOX9, HLA-B, FBN1, GALNT7, EGR1, CCDC188, CENPE, GCM2, TSSK1B, WRN, RSPO2, PECAM1, MPST, CXCL8, PDGFB, IL17A, CD8A, XPR1, PDGFRB, CCN2, GALNT6,
ACAN, DCN, IL18, NUP210, LMNA, CCL2, B2M, SMIM19, VCAM1, GIT2, GAPDH, CENPO, KCNJ1, FRS2, CD68, ZNF100, POSTN, CCDC90B, ATP6V1B1, MMP9, TAGLN, APOE, GOLGB1, NDC80, ZMPSTE24,
S100G, GAS6, HLA-DQB1, AKT1, BLK, LEMD3, PLG, COL1A1, RNPC3, GALNT15, RSPH9, IL4, DNAH8, COL1A2, TNFRSF25, CD34, IARS2, HOGA1, CENPI, SUMO1, USB1, STK38L, TSTD1, IL13, GALNT5,
BUB1B, PXDN, MPO, MTOR, PXDNL, MAPK3, PLCL1, AURKB, SERPINE1, HLA-DPB1, CENPH, LDLR, ESR1, PTPN22, GRHPR, NFKB1, UBIAD1, MMP13, RHBDL3, ENPP3, ADIPOQ, C1GALT1, CENPQ, CENPP, STAT4,
CXCL10, TMEM11, CHRD, MB, CENPF, ATP6V0A4, TNFSF13B, COQ8B, TP53, ALPI, C3, YARS2, INTU, PPARG, CBS, ALPG, RSPO4, NOS3, SELE, OCRL, BICD2, SLC26A1, MPDU1, ACVR2B, MMP1,
IFNB1, MYH1, DSN1, DOLK, LSM2, IL31, TGFB3, TIMP1, IARS1, MUC1, SERPINC1, SP100, IRF5, YARS1, ESPL1, SDF4, CHRDL2, ENG, MYH14, GDF5, NOG, LRP2, REC8, CENPM, TMTC1,
ACTB, FRZB, BMP1, CYP2R1, SKA3, RPP38, STAT3, LY6E, MRTFA, COMP, CA2, LGALS9B, PIK3CA, LGALS9C, IL2, CENPN, HLA-DQA2, FGF1, PAPSS1
